Organism: Homo sapiens
Source: Orphanet rare diseases and associated genes

Associated genes (3):
- ACSL4 (acyl-CoA synthetase long chain family member 4): role in the phenotype, PMID:11889465 PMID:9598718
- KCNE5 (potassium voltage-gated channel subfamily E regulatory subunit 5): role in the phenotype, PMID:12011158
- AMMECR1 (AMMECR nuclear protein 1): role in the phenotype, PMID:10049589 PMID:27811305

Disease: Alport syndrome-intellectual disability-midface hypoplasia-elliptocytosis syndrome
A rare constitutional hemolytic anemia that is characterised by the association of Alport syndrome, midface hypoplasia, intellectual deficit and elliptocytosis. It has been described in two families. The syndrome is transmitted as an X-linked trait is caused by a contiguous gene deletion in Xq22.3 involving several genes including COL4A5, FACL4 and AMMECR1.
Identifier: ORPHA:86818
Parent terms: is a Partial deletion of the long arm of chromosome X syndrome; is a Multiple congenital anomalies/dysmorphic syndrome-intellectual disability; is a Genetic multiple congenital anomalies/dysmorphic syndrome-intellectual disability; is a Rare constitutional hemolytic anemia; is a Systemic disease with glomerulopathy as a major feature
